Organism: Homo sapiens
Source: Harmonizome dataset Pathway Commons Protein-Protein Interactions
Set type: interacting protein
Association: protein-protein associations from low-throughput or high-throughput protein-protein interaction data
Measurement: association by data aggregation

Genes (6):
LGR4, MAPK11, MAPK14, MAPK8, PAK1, UBC

Gene set: DSCAM
Down syndrome cell adhesion molecule. This gene is a member of the immunoglobulin superfamily of cell adhesion molecules (Ig-CAMs), and is involved in human central and peripheral nervous system development. This gene is a candidate for Down syndrome and congenital heart disease (DSCHD). A gene encoding a similar Ig-CAM protein is located on chromosome 11. Alternatively spliced transcript variants encoding multiple isoforms have been observed for this gene. [provided by RefSeq, Oct 2012] (NCBI Entrez Gene Database, 1826)
Link: http://www.ncbi.nlm.nih.gov/gene/1826
